Organism: Mus musculus
Source: miEAA, GO Annotations indirect mature

microRNAs (72):
mmu-miR-410-3p mmu-miR-541-5p mmu-miR-465a-5p mmu-miR-590-3p mmu-miR-324-3p mmu-miR-181a-5p mmu-miR-344d-3p mmu-miR-200a-3p mmu-miR-15a-5p mmu-miR-30e-5p mmu-miR-19b-3p mmu-miR-670-5p mmu-miR-20a-5p mmu-miR-29b-3p mmu-miR-204-5p mmu-miR-17-5p mmu-miR-669f-3p mmu-miR-465b-5p mmu-miR-466d-3p mmu-miR-195a-5p mmu-miR-18a-5p mmu-miR-9-5p mmu-miR-22-3p mmu-miR-199a-5p mmu-miR-466n-3p
mmu-miR-217-5p mmu-miR-124-3p mmu-miR-1264-3p mmu-miR-18b-5p mmu-miR-1955-3p mmu-miR-132-3p mmu-miR-702-3p mmu-miR-467g mmu-miR-3070-3p mmu-miR-7b-5p mmu-miR-3960 mmu-miR-466e-3p mmu-miR-466c-3p mmu-miR-466p-3p mmu-miR-1942 mmu-miR-3070-2-3p mmu-miR-669m-3p mmu-miR-532-3p mmu-miR-26a-5p mmu-miR-362-5p mmu-miR-1195 mmu-miR-297b-3p mmu-miR-466a-3p mmu-miR-323-3p mmu-miR-340-5p
mmu-miR-138-5p mmu-miR-425-5p mmu-miR-34a-5p mmu-miR-466l-3p mmu-miR-21a-5p mmu-miR-101a-3p mmu-miR-301b-3p mmu-miR-466b-3p mmu-miR-155-5p mmu-miR-181b-5p mmu-miR-149-5p mmu-miR-465c-5p mmu-let-7b-5p mmu-miR-590-5p mmu-miR-24-3p mmu-miR-3089-5p mmu-miR-129-5p mmu-miR-376c-3p mmu-miR-3971 mmu-miR-146b-5p mmu-miR-344e-3p mmu-miR-686

microRNA set: mitogen-activated protein kinase binding (GO:0051019)
